# epidermodysplasia verruciformis

Organism: Rattus norvegicus
Source: Rat Genome Database disease ontology annotations
Evidence codes: ISO sequence orthology

A primary immunodeficiency disease that is characterized by increased susceptibility to infection with specific human papillomavirus (HPV) genotypes, usually beta-HPV strains, and to the oncogenic potential of some of them, mainly HPV5 and HPV8. Affected individuals develop disseminated flat wart-like and pityriasis versicolor-like cutaneous lesions in childhood or adolescence. Associated with a high risk of carcinoma and has symptom lesions on the body.

Genes annotated directly (3):
- Tmc6 (transmembrane channel like 6): ISO from CTD; ISO from ClinVar PMID:12426567
- Tmc8 (transmembrane channel-like 8): ISO from ClinVar PMID:12426567
- Itgal (integrin subunit alpha L): ISO from ClinVar

Further genes annotated to more specific terms (3):
- Cib1 (calcium and integrin binding 1)
- Il7 (interleukin 7)
- Rhoh (ras homolog family member H)

Identifier: DOID:13777
Synonyms: EV; Lewandowsky Lutz disease; Lewandowsky-Lutz syndrome; Lutz-Lewandowsky epidermodysplasia verruciformis
Parent terms: is a autosomal recessive disease; is a skin papilloma; is a primary immunodeficiency disease
Child terms with annotated genes: immunodeficiency 129 (1); immunodeficiency 130 with HPV-related verrucosis (1); Epidermodysplasia Verruciformis 1 (2); Epidermodysplasia Verruciformis 2 (1); Epidermodysplasia Verruciformis 3 (1)
